Organism: Homo sapiens
Source: miEAA, miRTarBase mature

microRNAs (10):
- hsa-miR-6810-3p
- hsa-miR-210-5p
- hsa-miR-6801-3p
- hsa-miR-6887-3p
- hsa-miR-4667-3p
- hsa-miR-8055
- hsa-miR-3130-3p
- hsa-miR-5189-3p
- hsa-miR-3121-5p
- hsa-miR-4468

microRNA set: APBB3
